Organism: Rattus norvegicus
Source: miEAA, GO Annotations indirect mature

microRNAs (2):
rno-miR-124-3p, rno-miR-29b-3p

microRNA set: myoblast fate specification (GO:0048626)
